GO term: ethanolaminephosphotransferase activity
Species: Rattus norvegicus
Database: Gene Ontology annotations
Description: Catalysis of the reaction: CDP-ethanolamine + 1,2-diacylglycerol = CMP + a phosphatidylethanolamine.
Identifier: GO:0004307
Parent terms: is a CDP-alcohol phosphatidyltransferase activity
Aspect: molecular function
Evidence codes: IBA biological aspect of ancestor; IEA electronic annotation; ISO sequence orthology; ISS sequence or structural similarity

Genes annotated directly (2):
- Selenoi (selenoprotein I): enables, IEA; IBA; ISO
- Cept1 (choline/ethanolamine phosphotransferase 1): enables, IEA; ISS; IBA; ISO
